dwelling increased
Caenorhabditis elegans, WormBase phenotype annotations

Animals exhibit an increase in the low-speed/high turning movement that usually restricts them to a confined region compared to control.

Identifier: WBPhenotype:0002317
Parent terms: is a foraging reduced; is a locomotion reduced; is a dwelling variant

Genes whose perturbation gives this phenotype (4):
- del-7 (Acid-sensing ion channel 1-like): (allele) WBPaper00055961
- skn-1 (BZIP domain-containing protein;Protein skinhead-1): (allele) WBPaper00051176
- pdfr-1 (Calcitonin receptor-like protein 1): (allele) WBPaper00044094
- pdf-1 (Pigment dispersing factor homolog pdf-1): (allele) WBPaper00044094
